Renal_proximal_tubule
Homo sapiens, Enrichr library Jensen TISSUES

Set type: genes or proteins expressed in a tissue or cell type
Resource: http://tissues.jensenlab.org/

Genes (16):
CHMP6, GAL3ST1, MR1, WARS2, CRYZ, ULK4, WDR77, HIKESHI, METTL1, EFHB, PLCD4, ENO1, WDR83, ARSL, POP5, FOLR1
